FUZ (Homo sapiens): relations recorded in curated interaction databases

FUZ interacts with ACTR6 (IntAct/BioGRID) [PMID 28514442]; APEX1 (BioGRID) [PMID 28986522]; BAG3 (BioGRID) [PMID 23824909]; BAG6 (IntAct/BioGRID) [PMID 28514442, 33961781]; CPLANE2 (IntAct/BioGRID/HPRD) [PMID 16189514, 26186194, 28514442, 32296183, 33961781]; DDX11 (IntAct/BioGRID) [PMID 28514442, 33961781]; DSCR9 (IntAct) [PMID 35914814]; DVL3 (IntAct) [PMID 30026307]; ESPL1 (IntAct/BioGRID) [PMID 28514442, 33961781]; GET4 (IntAct/BioGRID) [PMID 28514442, 33961781]; HNF4A (BIND) [PMID 14988562]; HPS1 (IntAct/BioGRID) [PMID 28514442, 33961781]; HSPA8 (IntAct/BioGRID) [PMID 28514442, 33961781]; INTU (IntAct/BioGRID) [PMID 27173435, 28514442, 33961781]; NCAPG (IntAct/BioGRID) [PMID 28514442, 33961781]; OSBPL11 (IntAct/BioGRID) [PMID 28514442, 33961781]; OSBPL9 (IntAct/BioGRID) [PMID 28514442, 33961781]; PTGES2 (IntAct/BioGRID) [PMID 28514442]; TMEM25 (IntAct/BioGRID) [PMID 26186194, 28514442, 33961781]; UBB (IntAct/BioGRID) [PMID 28514442, 33961781]; UBE3A (IntAct/BioGRID) [PMID 28514442, 33961781]; UBL4A (BioGRID) [PMID 33961781]; UBR4 (IntAct/BioGRID) [PMID 28514442]; VPS13B (IntAct/BioGRID) [PMID 28514442].
FUZ is in a complex with INTU (IntAct) [PMID 14681455, 27158779]; WDPCP (IntAct) [PMID 14681455, 27158779].